GO term: negative regulation of macrophage colony-stimulating factor signaling pathway
Species: Mus musculus
Database: Gene Ontology annotations
Description: Any process that stops, prevents or reduces the frequency, rate or extent of macrophage colony-stimulating factor signaling pathway.
Identifier: GO:1902227
Synonyms: down regulation of M-CSF signaling pathway; down regulation of macrophage colony-stimulating factor signaling pathway; down regulation of macrophage colony-stimulating factor signalling pathway; down-regulation of M-CSF signaling pathway; down-regulation of macrophage colony-stimulating factor signaling pathway; down-regulation of macrophage colony-stimulating factor signalling pathway
Parent terms: is a negative regulation of cytokine-mediated signaling pathway; is a regulation of macrophage colony-stimulating factor signaling pathway
Regulates: negatively regulates macrophage colony-stimulating factor signaling pathway
Aspect: biological process
Evidence codes: IEA electronic annotation; IMP mutant phenotype; ISO sequence orthology; ISS sequence or structural similarity

Genes annotated directly (3):
- Trem2 (triggering receptor expressed on myeloid cells 2): involved in, ISS; IEA; ISO
- Ptpn2 (protein tyrosine phosphatase, non-receptor type 2): involved in, IMP PMID:16705167
- Stap1 (signal transducing adaptor family member 1): involved in, IMP PMID:19100238
